Gene list: oocyte(WBbt:0006797)
Species: Caenorhabditis elegans
Database: WormEnrichr library Anatomic Associations WormBase 2018
Set type: genes associated with an anatomical structure

Genes (144):
aipr-1, air-2, aph-2, atg-4.2, C06A5.8, ccm-3, cdc-25.1, cdc-25.2, ced-3, cpg-1, csb-1, csc-1, cul-4, cyb-1, cyp-31A3, dab-1, daf-18, deps-1, dlc-1, dna-2, egg-4, egg-5, gck-3, gid-1, gld-2,
gnrr-1, gras-1, him-3, hmg-5, kca-1, lin-14, lin-41, lin-8, lst-1, mapk-15, mau-2, mbk-2, meg-3, mes-6, mex-1, mex-3, mig-22, mpk-1, mrg-1, msp-10, msp-113, msp-142, msp-152, msp-19, msp-24,
msp-29, msp-3, msp-31, msp-32, msp-33, msp-36, msp-37, msp-38, msp-40, msp-41, msp-42, msp-45, msp-46, msp-47, msp-48, msp-49, msp-50, msp-51, msp-52, msp-53, msp-54, msp-55, msp-56, msp-57, msp-58,
msp-59, msp-60, msp-61, msp-62, msp-63, msp-64, msp-65, msp-70, msp-71, msp-72, msp-74, msp-76, msp-77, msp-78, msp-79, msp-81, nfya-1, nfya-2, nfyb-1, nfyc-1, nhr-23, nkcc-1, nlp-3, nmr-1, oma-1,
oma-2, pal-1, pfd-3, pha-4, plk-1, plp-1, pop-1, pos-1, puf-5, rab-35, rab-7, rbx-1, rcq-5, ret-1, rfp-1, rha-1, rme-2, rme-6, rme-8, rnp-8, sdc-3, sex-1, spn-4, sqv-1, sqv-4,
sqv-5, sqv-7, sydn-1, sygl-1, T01C3.3, tbb-2, top-1, tth-1, ubc-16, ubc-6, unc-43, unc-60, unc-84, vab-1, vbh-1, vit-2, wee-1.3, zfp-1, zyg-12
